# delayed heart development

Organism: Mus musculus
Source: Mouse Genome Informatics, Mammalian Phenotype annotations of single-gene genotypes

late onset of the induction and/or differentiation of the heart

Genes whose perturbation gives this phenotype (23):
- Tmem70 (transmembrane protein 70): Tmem70<tm1a(KOMP)Wtsi>/Tmem70<tm1a(KOMP)Wtsi> PMID:28173120
- Angpt1 (angiopoietin 1): Angpt1<tm1Sato>/Angpt1<tm1Sato> PMID:8980224; Angpt1<tm2Sato>/Angpt1<tm2Sato> PMID:8980224
- Nodal (nodal growth differentiation factor): Nodal<TgR(MPSVNeo)413.dRob>/Nodal<tm6Rob> PMID:15454269
- Ep300 (E1A binding protein p300): Ep300<tm1Reck>/Ep300<+> PMID:14517255
- Cdh5 (cadherin 5): Cdh5<tm1.1Pec>/Cdh5<tm1.1Pec> PMID:10428027; Cdh5<tm1Pec>/Cdh5<tm1Pec> PMID:10428027; Cdh5<tm2Pec>/Cdh5<tm2Pec> PMID:10428027
- Cflar (CASP8 and FADD-like apoptosis regulator): Cflar<tm1Mak>/Cflar<tm1Mak> PMID:10894163
- Sumo2 (small ubiquitin-like modifier 2): Sumo2<tm1Weiy>/Sumo2<tm1Weiy> PMID:24891386
- Vegfa (vascular endothelial growth factor A): Vegfa<tm1Gne>/Vegfa<+> PMID:8602242; Vegfa<tm2.1Nagy>/Vegfa<tm2.1Nagy> PMID:11934854
- Bmp2 (bone morphogenetic protein 2): Bmp2<tm1Brd>/Bmp2<tm1Brd> PMID:8898212
- Ryr1 (ryanodine receptor 1, skeletal muscle): Ryr1<tm1.1Dhm>/Ryr1<tm1.1Dhm> PMID:18003898
- Mecr (mitochondrial trans-2-enoyl-CoA reductase): Mecr<tm1.1(fabI)Akast>/Mecr<tm1.1(fabI)Akast> PMID:28369354
- Egln1 (egl-9 family hypoxia-inducible factor 1): Egln1<tm1Fong>/Egln1<tm1Fong> PMID:16966370
- Rps6ka6 (ribosomal protein S6 kinase A6): Rps6ka6<Gt(RRS057)Byg>/Y
- Nkx2-5 (NK2 homeobox 5): Nkx2-5<tm1.1Burg>/Nkx2-5<tm1.1Burg> PMID:28302382
- Ptk2 (PTK2 protein tyrosine kinase 2): Ptk2<tm1Heen>/Ptk2<tm1Heen> PMID:19776009
- T (brachyury, T-box transcription factor T): T/T
- Actc1 (actin, alpha, cardiac muscle 1): Actc1<tm1Jll>/Actc1<tm1Jll> PMID:14605248
- Foxa2 (forkhead box A2): Foxa2<tm2(cre/Esr1*)Moon>/Foxa2<tm2(cre/Esr1*)Moon> PMID:18161057
- Ccm2 (cerebral cavernous malformation 2): Ccm2<tm1.1Etl>/Ccm2<tm1.1Etl> PMID:19259391
- Adam10 (a disintegrin and metallopeptidase domain 10): Adam10<tm1Psa>/Adam10<tm1Psa> PMID:12354787
- Csde1 (cold shock domain containing E1, RNA binding): Csde1<tm1Fda>/Csde1<tm1Fda> PMID:28386023
- Smad5 (SMAD family member 5): Smad5<tm1Zuk>/Smad5<tm1Zuk> PMID:10079226
- Vcl (vinculin): Vcl<tm1Eda>/Vcl<tm1Eda> PMID:9486805

Further genes annotated to more specific terms (9):
- Gata4 (GATA binding protein 4)
- Ptprj (protein tyrosine phosphatase receptor type J)
- Foxo1 (forkhead box O1)
- Tal1 (T cell acute lymphocytic leukemia 1)
- Ccdc160 (coiled-coil domain containing 160)
- Tbx3 (T-box 3)
- Fhod3 (formin homology 2 domain containing 3)
- Pkn2 (protein kinase N2)
- Kif3a (kinesin family member 3A)

Identifier: MP:0012082
Synonyms: delayed cardiac development; delayed cardiogenesis
Parent terms: is a abnormal heart development
Child terms with annotated genes: delayed heart looping (9)
